GOBP_PHOSPHOCREATINE_METABOLIC_PROCESS
Homo sapiens, MSigDB 2026.2.Hs, GO biological process

phosphocreatine metabolic process

Exact source: GO:0006603

Members (5):
CKB, CKM, CKMT1A, CKMT1B, CKMT2
